# HECTD1 (HECT domain E3 ubiquitin protein ligase 1)

Organism: Homo sapiens
Source: ChIP-Atlas target genes
Method: ChIP-seq peaks within 1 kb of the transcription start site, averaged over public experiments; at most 1,000 genes are listed

Genes ranked by mean peak score (201):
MTRNR2L8, MTRNR2L2, RGPD2, RGPD1, PARD6B, ABCA5, SBK1, SQLE, TBX2, SULF2, SDK1, KCND3, TRIM33, ASAP2, STRBP, CNNM3, MTRNR2L9, MEX3B, PTPRN2, NCOA3, TRIM37, TRPM7, KDM7A, CABLES2, KIF13A,
INTS15, SLC7A1, PREX1, ITPK1, LRP12, BCAS4, RNFT1, NEO1, DYNLL2, PUS7, PODXL2, SYNE2, ZNF217, BRI3BP, N4BP3, TIPE3, ATP2A2, TBC1D5, DOCK5, SYPL1, PSMD6, TTC6, TPPP, FOXA1, USP17L5,
USP17L30, USP17L29, USP17L28, USP17L27, USP17L26, USP17L25, USP17L24, OSGIN2, USP42, THOC7, ATXN7, SPPL2A, FAM227B, DTWD1, STXBP1, NFIX, ACVR1B, CDC42SE2, MAPK6, ARFGEF2, ENOSF1, PHF10, RIMS4, MIER3, ITPRID2,
GRK2, ROCK2, OLA1, TUBD1, RPS6KB1, GREB1L, COP1, ZFP1, ATXN7L1, SLC26A5, B3GLCT, CLSTN2, NR2C2, GXYLT1, SPIRE2, SPHK1, KCTD12, CRTC1, USP31, NRF1, CPLX2, C17orf58, WHAMM, HEY1, PPM1D,
HIPK1, ANKS6, UNK, PRKCA, MTCL1, DIP2A, TPTE, MGAT5B, BRIP1, TMEM64, CHKA, PLCG2, LPIN2, LINC02908, ABCA2, SFMBT1, PRR16, CAMKK2, CCNE1, TSPAN5, STK32C, RAPGEF5, B4GALT6, RIMKLB, KTN1,
RELT, KIAA1958, HSDL2-AS1, RMND5B, NSD1, ATP2B1, REEP3, JMJD1C, FZD1, SRGAP1, BCAR1, CDK2AP1, SLC44A1, HEATR6, APPBP2, ZBTB25, ZBTB1, TMEM132B, TEX14, RAD51C, GRHL1, RAPH1, OSBPL1A, REEP1, PRKAR2B,
GOLM1, PWWP3A, PHC2, ESYT2, ADCY9, THEM4, PCSK6, FAM107B, EBAG9, STAT5B, DPY19L1, CDCA4, BCL2, BMP7, SMARCA4, ADAMTSL4, AP4E1, SYT7, NACC2, GSG1L, ALDH5A1, PPP4R1, PPM1E, MAEL, ILDR2,
GRINA, TBC1D9B, ZNF398, MYO5A, JPT2, ZBTB42, SGPP1, PTPN18, FASN, ELK4, DNMBP, DAG1, RUFY1, PLCG1, LOC100287896, LIPT2, ZBTB21, VKORC1L1, SLC27A2, TMEM117, RNF115, POLR3C, LLGL2, PDIA4, PTPRJ,
FAM174B
